ZXDA (zinc finger X-linked duplicated A)
Homo sapiens, ChEA3 tissue library, adipose

Content: genes co-expressed with the factor in samples of this tissue

Co-expressed genes (300):
PVRIG, SNX29P2, CCDC83, CTD-2349B8.1, RP11-104C4.6, RP11-114M5.1, XKR5, VPS26BP1, RP11-1074O12.1, ACP4, LCN15, RP1-179P9.3, RP11-162A23.5, ADIPOR1P2, RHOQP2, RPL5P22, RPL37AP1, AC104389.2, KLF1, RBMS2P1, HNRNPA3P3, RP11-349N19.2, MTCO1P53, CTD-3148I10.9, MIOS,
AC104389.1, GYPE, RP11-545A16.3, GYPB, CTD-2647E9.1, ZSCAN12, SPATA22, AC006486.9, OLA1P2, HMGN2P46, ADGRG5, PMS2P4, H2BC7, FEZF2, TMT1B, MVB12B, SYN1, CDKN2D, TAF1A, PUS7, ZNF473, RP11-677N16.1, FAAP24, MSH5, SP140L,
TIGD6, SPRY3, HBD, S1PR4, LINS1, NPHP1, ZNF726, H2BC15, ZNF696, NAF1, HBG1, NDUFAF6, ZNF169, RP11-192H23.4, RP11-1070B7.3, MLLT3, LIPT1, PTPRCAP, DCK, ZC2HC1C, ARVCF, RP11-382A20.3, TRIM58, TXNRD3, ADAMTSL5,
CPAP, WDR62, CCDC28B, TOP6BL, ZNF830, RCOR1, DRAXIN, TYW2, NOG, GLB1L, SLF2, RHD, ALKBH4, H4C5, USP37, RTTN, BORCS8-MEF2B, CLYBL, RPL30P14, ZNF717, AC240274.1, PHLDB3, ZDHHC15, USP28, KIAA1549,
DCUN1D1, DNAAF1, NANOG, TREM1, FAM221A, ARHGEF39, AC093838.4, AREG, PHOSPHO1, WDR37, GRAMD4P3, PAQR4, RNLS, TVP23C, MED28, GTF2H1, YDJC, LGI2, ZNF557, RHOXF2B, WDR73, CARF, SLMAP, RNASEH2A, TOP3A,
RUFY2, KIAA1143, NBPF26, ZNF212, PGM2L1, REPS1, NPIPA8, RNF20, UBXN7, ATXN7L1, A1BG, GPAA1P2, DHX57, RETREG3, PDCL, PALM2AKAP2, KCND2, DNAJA4, ZBTB43, RFX3, SMG1P4, TSPOAP1, CCDC66, SDE2, YIPF4,
CWC22, PTGER2, ZNF850, SANBR, STX17, BBIP1, RPS6KC1, H2BC18, FBXL4, ZNF767P, ATCAY, ATP4A, H2AX, SLC36A4, RP11-568K15.1, BTRC, RRP7A, ZNF777, ZBTB10, RUNDC1, RP5-862P8.2, CDKAL1, NEDD1, CLN8, TBC1D31,
NBPF15, MKRN1, DIPK1B, TZMP1, TRAPPC11, CHAF1A, ANKRD54, TTR, ABAT, RAD50, POC1B-GALNT4, GMPR, PSME4, ZNF480, SNCA, ETFBKMT, KIN, PLA2G4E, ZNF721, MRM2, FBXO30, H3C10, TAFAZZIN, STXBP3, HSD3BP5,
PLAGL2, IPO11, LINC01347, UBXN2A, C9orf78, BLTP3B, MIX23, RSBN1L, RFWD3, PPHLN1, PHACTR1, RTEL1, AGPAT4, ELP4, WDR70, AMACR, RFTN2, DEDD2, CCDC144BP, DNAJC17, RNASEH1, CCDC200, LRP8, BLZF1, RAB5A,
MTX3, DYNC2LI1, ARID3B, TFIP11, GPHN, TEKT4P2, RAB11FIP1P1, VAV1, MIXL1, FLVCR1, MFHAS1, ZNF302, EEF2KMT, CRLF3, FAM117A, SLC39A10, YY1, XPR1, PRELID3B, RP11-507K12.1, COG8, SIRT5, TATDN1, KLF12, GPSM2,
TMEM87A, NCOR1, HS3ST1, NUBPL, DCAF1, WDR13, TMEM165, NUP133, GRPEL2, POLK, TXNL4A, C15orf40, DOP1B, GRAP2, IRAK4, TRNAU1AP, CCDC117, CENPC, PTGR3, CDH12, GNAI3, DCAF12, PLGRKT, PNO1, PLEKHH3,
PTGER4, EGFR, ARHGEF12, EIF2S2P4, EXOSC8, LIX1L, CEP85L, METTL8, RPIA, WDR91, SLITRK4, AC024560.3, PIK3R4, TMEM220, HEATR5B, VCPIP1, B9D2, RAB11FIP4, RGPD6, CBFA2T2, LTO1, GMIP, SIKE1, WDFY3, CAPN7
